Gene list: Renal tubular acidosis
Species: Homo sapiens
Database: Enrichr library Rare Diseases AutoRIF ARCHS4 Predictions
Set type: genes associated with a disease
Resource: https://amp.pharm.mssm.edu/geneshot/

Genes (200):
SERPINA1, DHRS11, CTNND1, MOGAT2, NR1I2, ADH1C, MAOB, ATP1A1, NAT8, GLYCTK, CLCA1, CAPN5, G6PC1, GBA3, ACSL5, KRT20, A1CF, CYP2J2, ATRN, MEP1A, HSD11B2, EPS8L3, MUC13, SLC39A5, CYP4F2,
SLC5A12, LRP5, ADIPOR2, DPEP1, NAT2, CREB3L3, UGT2A3, AKR7A3, CFB, ENPEP, ARHGEF10L, CDHR5, CYP4F12, PLXNB2, FUT3, CYP4A11, CDHR2, ARHGEF16, RAP1GAP, EGF, TMBIM1, SEC16B, MAT1A, FBP1, TMEM63B,
CUBN, SLC28A1, PCYT2, C4A, GJB1, NUCB1, SLC13A2, CLRN3, XPNPEP2, H6PD, SLC23A1, PRAP1, CDX1, ACY1, PCK2, GRAMD4, CYP27A1, MYO1D, MAOA, GUCY2C, POR, MST1L, ERBB3, ZG16, NHERF4,
GPT, TMEM37, TJP2, KHK, TMIGD1, IL22RA1, USH1C, GUCA2A, DGAT1, TNS3, SERPINF2, VIL1, MYH14, MOGS, TPCN1, ST14, CLDN7, SLC39A14, ANPEP, PLS1, ADAMDEC1, CES2, MYO5B, PRODH2, F2,
ALDOB, PRSS8, TMEM82, FCGBP, AOC1, ALDH4A1, BHMT, OTC, KNG1, SLC51B, MTARC2, PTPRH, TMT1A, NHSL3, C1orf115, MGAT4B, SLC5A1, TMEM54, CGN, HGD, SLCO2B1, AGFG2, CLCNKA, PLCB3, ABCG8,
CDH17, TRIM15, UMOD, ACE, FABP1, CHP2, SELENOP, MINK1, AQP2, FMO5, C2, GPA33, HNF4A, ACADVL, DNM2, EPS8L2, TSPAN8, ENTPD8, SEMA4G, SLC12A1, CCL15-CCL14, GAK, PRR15L, SDCBP2, SLC34A1,
TGOLN2, KCNJ1, TMEM127, LGALS4, SI, AMN, MUC3A, ARHGEF11, SLC17A4, AADAC, AGXT2, MTTP, CRYL1, SLC10A2, MALL, CDH16, BTNL8, HPN, KHNYN, EPHX1, ENTPD5, PBLD, ISX, EPCAM, UGT2B7,
CDX2, PHGR1, RRBP1, APOC3, IL13RA1, MYO1A, ESRRA, GLUD1, TMEM176A, SLC9A3, NR1H4, HKDC1, GNA11, PCK1, CYP2C18, BTNL3, SLC5A9, RBM47, MISP, BAIAP2L2, ACE2, MST1, AGPAT3, SLC6A19, INF2
